# Rash and Dermatitis Adverse Event Associated with Chemoradiation

Organism: Homo sapiens
Source: Enrichr library DisGeNET
Set type: genes associated with a disease
Resource: https://www.disgenet.org

Genes (99):
MSH6, GSTM1, RECQL, COL11A2, COMMD3-BMI1, KLHL34, ERCC2, HPGDS, MIB1, MLH1, SOD2, DCTN6, PIEZO1, MKI67, TICAM2, BAX, TMED7, ERBB2, CYP19A1, TNF, TP53, AURKA, TMED7-TICAM2, UMPS, CRYZL1,
CYP2A6, EGR1, CCL2, IDH1, RIMS2, FGF2, MSH2, XPC, ABCB1, GABPA, TIMP2, IL13, EPHB2, XRCC1, TRG-TCC1-1, ALDH1A1, ESR1, CDC20, MDM2, VEGFA, PECAM1, EGFR, PROM1, BMI1, SAMM50,
ERCC1, ATM, SNAI2, PTEN, APEX1, LRATD2, KDR, FANCD2, MIR145, PARP1, MYOD1, MT-CO2, TYMP, IFI27, ERCC4, GLI1, ADRM1, CD274, CDKN2A, TRG-CCC1-1, MGMT, TUBB3, PTGS2, CASP9, MIR200B,
MTHFR, IDH2, KLK4, CNTN2, MIR155, TYMS, BCL2L1, PSMD9, NFE2L2, CD44, PIK3CA, EPO, PMS2, BCL2, ZNRD2, MAPK1, TP73, DCK, XRCC3, KRAS, HSPB1, WEE1, CD200, CHEK1
